Organism: Dictyostelium discoideum
Source: Gene Ontology annotations
Aspect: molecular function
Evidence codes: IPI physical interaction

Genes annotated directly (4):
- abpE-1 (actin binding protein E): enables, IPI with myoK PMID:20200225
- abpE-2 (actin binding protein E): enables, IPI with myoK PMID:20200225
- proA (profilin I): enables, IPI with myoK PMID:20200225
- proB (profilin II): enables, IPI with myoK PMID:20200225

GO term: myosin I heavy chain binding
Binding to a heavy chain of a myosin I complex.
Identifier: GO:0032037
Parent terms: is a myosin I binding; is a myosin heavy chain binding
